# mmu-miR-667-3p

Organism: Mus musculus
Source: RegNetwork

Targets (174):
Cdh22, Camk2b, Setd2, Dapp1, Srrm4, Fbxl12, Kmt5b, Reep2, Tmem87a, Med25, Rragb, Colgalt1, Htt, Hic1, Ube2w, Zfp219, Ppfibp2, Egln2, Aqp11, Bcl9l, Lrrc47, Jph4, B3galt1, Vtcn1, Irx2,
Arid5a, Mip, Alg10, Chrm1, Slc38a12, Upf3b, Ppp1r16b, Cdc14b, Ppil1, Hnrnpdl, Phf23, Dcaf11, Erich4, Hif1an, Rfx3, Zfp553, Ldb1, Cltc, Gde1, Alox5, Ndrg2, Kifbp, Zyg11b, Tagln, Sptlc3,
Kcnk10, Snrnp27, Slc2a3, Ociad1, Cnot9, Scgb1b2, Ip6k2, Map2, Arhgap24, Rabgef1, Prrg2, Jade1, Zbtb4, C2cd5, Abcg4, Slc25a35, Tbx15, Clpsl2, Psd3, Igsf3, Gimap4, Tex261, Gnl1, Stc2, Tmem38a,
Dpysl5, Hsd17b12, Set, Acot8, Ubn2, Mxd1, Rasa4, Tceal5, Cckbr, Wee1, Slc24a3, Psmd3, Fam110b, Rtn1, Trpc7, Scn11a, Atp6v1e2, Zfp939, Ccdc150, Ssbp3, Jade2, Sh2b1, Egln3, Atosb, Snapc1,
Ccdc157, Hrh3, Ergic2, Slitrk4, Rnase10, Map3k11, Pprc1, Utrn, Ccdc28a, Fam53c, Tmem11, Tnfrsf12a, Tfip11, Pcgf5, Hey1, Triap1, Rem1, Hoxa4, Prkg2, Tceal3, Stk11ip, Tbkbp1, Pomgnt2, Fam3c, Tceal6,
Saxo6, Naa20, Lypd3, Gjb5, Eml1, Tead4, Cnbp, Dnmt3l, Tcap, Sp8, Inpp4a, Ggt6, Dpt, Osgin2, Rnf5, Rimbp2, Fam163a, Slc11a2, Prex2, Slc38a5, Txnl4a, E2f2, Pcolce2, Nsun4, Mrpl3,
Creld1, Polr1b, Sike1, Zmat2, Ppp2r2b, Gria1, Smco3, Cadm4, Snca, Stk11, Defb20, Bak1, Vps9d1, Plxdc2, Sephs2, Barx1, Per1, Cpt1c, Mafg, P4ha2, Arl2, Lclat1, Pdlim3, Exoc3l2
